Organism: Macaca mulatta
Source: Gene Ontology annotations
Aspect: cellular component
Evidence codes: IEA electronic annotation

Genes annotated directly: located in, IEA (5):
ABCA3, F7EYA0, KRTDAP, LOC701715, SFTPA1

Further genes annotated to more specific terms (9):
ABCA12, CTSH, KLK5, LOC114674079, LOC719235, SFTPB, SFTPC, SPINK5, TMEM63B

GO term: lamellar body
A membrane-bounded organelle, specialized for the storage and secretion of various substances (surfactant phospholipids, glycoproteins and acid phosphates) which are arranged in the form of tightly packed, concentric, membrane sheets or lamellae. Has some similar properties to, but is distinct from, a lysosome.
Identifier: GO:0042599
Synonyms: lamellar granule; membrane-coating granule
Parent terms: is a secretory granule
Child terms with annotated genes: alveolar lamellar body (7); epidermal lamellar body (3); lamellar body membrane (3)
